Disease: hereditary sensory and autonomic neuropathy type 1
Species: Homo sapiens
Database: GenCC gene-disease validity submissions
Identifier: MONDO:0018213

Genes (4):
- ATL1 (atlastin GTPase 1): supportive (autosomal dominant, Orphanet) PMID:21194679
- SPTLC1 (serine palmitoyltransferase long chain base subunit 1): supportive (autosomal dominant, Orphanet) PMID:11242114
- ATL3 (atlastin GTPase 3): supportive (autosomal dominant, Orphanet) PMID:24459106
- SPTLC2 (serine palmitoyltransferase long chain base subunit 2): supportive (autosomal dominant, Orphanet) PMID:20920666
